# positive regulation of cytosolic calcium ion concentration

Organism: Caenorhabditis elegans
Source: Gene Ontology annotations
Aspect: biological process
Evidence codes: IBA biological aspect of ancestor; IDA direct assay

Any process that increases the concentration of calcium ions in the cytosol.

Genes annotated directly (2):
- itr-1 (Inositol 1,4,5-trisphosphate receptor itr-1): involved in, IDA PMID:10499793
- ser-5 (G-protein coupled receptors family 1 profile domain-containing protein): involved in, IBA

Identifier: GO:0007204
Synonyms: cytosolic calcium ion concentration elevation; elevation of calcium ion concentration in cytosol; elevation of cytosolic calcium ion concentration
Parent terms: is a regulation of biological quality
